GO term: DNA methylation-dependent constitutive heterochromatin formation
Species: Homo sapiens
Database: Gene Ontology annotations
Description: Formation of constitutive heterochromatin by a pathway that includes methylation of genomic DNA such as CpG islands.
Identifier: GO:0006346
Synonyms: DNA methylation-dependent heterochromatin assembly; DNA methylation-dependent heterochromatin formation
Parent terms: is a constitutive heterochromatin formation
Child terms with annotated genes: gene silencing by piRNA-directed DNA methylation (15)
Aspect: biological process
Evidence codes: IBA biological aspect of ancestor; IEA electronic annotation; IGI genetic interaction; IMP mutant phenotype; ISS sequence or structural similarity; TAS traceable author statement

Genes annotated directly (17):
- DNMT3L (DNA methyltransferase 3 like): involved in, ISS; IEA
- SMARCA5 (SNF2 related chromatin remodeling ATPase 5): involved in, IEA
- HELLS (helicase, lymphoid specific): involved in, ISS; IBA; IEA
- PPM1D (protein phosphatase, Mg2+/Mn2+ dependent 1D): involved in, ISS; IEA
- HDAC1 (histone deacetylase 1): involved in, IGI with MBD2 (has input SERPINB5) PMID:23770133
- MBD2 (methyl-CpG binding domain protein 2): involved in, IGI with HDAC1 (has input SERPINB5) PMID:23770133; IBA
- DNMT3A (DNA methyltransferase 3 alpha): involved in, IMP PMID:30478443
- SIRT1 (sirtuin 1): involved in, TAS PMID:21947282
- ZNF304 (zinc finger protein 304): involved in, IMP PMID:24623306
- EHMT1 (euchromatic histone lysine methyltransferase 1): involved in, ISS
- SETDB1 (SET domain bifurcated histone lysine methyltransferase 1): involved in, IMP PMID:24623306; IMP PMID:27732843; IEA
- BEND3 (BEN domain containing 3): involved in, IMP PMID:26100909
- TRIM28 (tripartite motif containing 28): involved in, IMP PMID:24623306; ISS; IEA
- EHMT2 (euchromatic histone lysine methyltransferase 2): involved in, ISS; IEA
- TEX15 (testis expressed 15, meiosis and synapsis associated): acts upstream of or within positive effect, ISS
- DNMT1 (DNA methyltransferase 1): involved in, IEA
- ATF7IP (activating transcription factor 7 interacting protein): involved in, IMP PMID:27732843

Genes annotated directly: involved in, IBA (9):
- MBD1 (methyl-CpG binding domain protein 1)
- MBD3L5 (methyl-CpG binding domain protein 3 like 5)
- MBD3 (methyl-CpG binding domain protein 3)
- MBD3L3 (methyl-CpG binding domain protein 3 like 3)
- MBD3L2 (methyl-CpG binding domain protein 3 like 2)
- MBD3L4 (methyl-CpG binding domain protein 3 like 4)
- MBD3L1 (methyl-CpG binding domain protein 3 like 1)
- MBD3L2B (methyl-CpG binding domain protein 3 like 2B)
- SUZ12 (SUZ12 polycomb repressive complex 2 subunit)

Further genes annotated to more specific terms (13):
FKBP6, SPOCD1, PIWIL2, PIWIL4, SPIN1, TDRD12, DDX4, TDRD9, TDRD5, TDRD1, MAEL, C19orf84, MOV10L1
